Gene set: TG(18:0/18:2(9Z,12Z)/20:4(5Z,8Z,11Z,14Z))[iso6]
Species: Homo sapiens
Database: Harmonizome dataset HMDB Metabolites of Enzymes
Link: http://www.hmdb.ca/metabolites/HMDB05412
Set type: metabolite
Association: protein-metabolite associations by manual literature curation
Measurement: association by literature curation

Genes (30):
APOC2, CEL, CES1, CPT1A, CPT1B, CPT2, DGAT1, DGAT2, GPAT3, LIPA, LIPC, LIPE, LIPF, LIPG, LPL, MGLL, MOGAT1, MOGAT2, MOGAT3, MTTP, P4HB, PLB1, PLIN4, PNLIP, PNLIPRP1,
PNLIPRP2, PNLIPRP3, PNPLA2, PNPLA3, PNPLA4
